SIA
Caenorhabditis elegans, WormBase anatomy annotations

Neuron class of four interneurons, which send processes posteriorly down the sub-lateral cords.

Identifier: WBbt:0005361
Parent terms: is a interneuron; is a cholinergic neuron; is a nerve ring neuron
Child terms with annotated genes: SIAVR (490); SIAVL (344); SIADR (488); SIADL (489)
Further genes annotated only to more specific terms: 438

Genes expressed here: enriched, WBPaper00061651 (152):
dars-1, C49G7.10, mfsd-6, D2023.3, zip-2, act-4, ndrr-2, rha-2, unc-23, lim-9, vha-2, pgp-6, snt-4, rop-1, ZC443.4, pdi-2, K09F6.13, Y41C4A.17, tif-1A, mob-3, C35C5.10, ceh-17, mab-20, myrf-2, F55D12.5,
sup-1, Y17D7B.2, T24H10.4, unc-116, ceh-24, K04F10.3, C18A3.20, F26E4.3, istr-1, tgs-1, C01G5.25, cho-1, W05H12.1, rab-3, hars-1, zyx-1, lgc-38, hsp-4, aip-1, Y41E3.8, H40L08.1, pdi-3, nurf-1, F54B11.5, K06H7.7,
dyrb-1, nssp-15, ric-19, hsp-16.41, znf-598, enpl-1, sars-1, unc-115, F43C1.7, mks-1, spg-20, cdka-1, gplb-1, F17C11.11, abcf-1, F43C9.2, nssp-23, msa-1, Y54E10BL.3, nssp-30, cebp-1, endu-1, fbxa-3, casy-1, grp-1,
ZK380.6, F39H2.3, R02D3.8, ubq-1, Y71H2AL.2, C17H12.10, trip-4, ncam-1, mec-12, crt-1, unc-69, K10C9.1, lgc-47, lron-9, Y45G5AM.3, comt-3, his-41, mbf-1, nlp-15, unc-47, lron-5, pde-12, arl-7, xbp-1, vms-1,
flp-9, aqp-7, aars-2, sup-9, cdr-4, ugt-24, C25H3.1, ubql-1, Y53F4B.14, rpl-19, pab-2, Y40A1A.6, erd-2.1, let-607, chdp-1, let-355, ran-1, clp-1, twk-49, arrd-26, hum-5, E02A10.3, T13C5.6, eef-1A.2, tent-5,
pan-1, T10D4.15, K09D9.1, pars-1, vps-13A, iff-1, ZK265.7, dma-1, gopc-1, unc-43, F54C8.7, C50C3.5, frm-10, F32B5.2, pdi-6, hil-2, unc-104, enu-3.1, sqst-1, egl-30, his-37, rps-27, nlp-59, riok-3, C49G7.12,
spcs-1, C14B1.3
